GO term: protein-disulfide reductase activity
Species: Rattus norvegicus
Database: Gene Ontology annotations
Description: Catalysis of the reaction: a protein with reduced sulfide groups = a protein with oxidized disulfide bonds.
Identifier: GO:0015035
Synonyms: peptide disulfide oxidoreductase activity; peptide disulphide oxidoreductase activity; protein disulfide oxidoreductase activity; protein disulfide-oxidoreductase activity; protein disulphide oxidoreductase activity
Parent terms: is a disulfide oxidoreductase activity; is a catalytic activity, acting on a protein
Child terms with annotated genes: flavin-dependent sulfhydryl oxidase activity (5); protein-disulfide reductase (glutathione) activity (4); protein-disulfide reductase [NAD(P)H] activity (9)
Aspect: molecular function
Evidence codes: IBA biological aspect of ancestor; IDA direct assay; IEA electronic annotation; ISO sequence orthology; ISS sequence or structural similarity

Genes annotated directly (14):
- Txn1 (thioredoxin 1): enables, IEA; IBA; ISO
- Gfer (growth factor, augmenter of liver regeneration): enables, ISS; ISO
- Chchd4 (coiled-coil-helix-coiled-coil-helix domain containing 4): enables, IEA; ISS; IBA; ISO
- Ero1a (endoplasmic reticulum oxidoreductase 1 alpha): enables, IEA; IBA; ISO
- Dnajc10 (DnaJ heat shock protein family (Hsp40) member C10): enables, ISS; IBA; IEA; ISO
- Ero1b (endoplasmic reticulum oxidoreductase 1 beta): enables, IEA; IBA; ISO
- Chchd4l1 (coiled-coil-helix-coiled-coil-helix domain containing 4 like 1): enables, IEA
- Txndc2 (thioredoxin domain containing 2): enables, IBA
- Txn2 (thioredoxin 2): contributes to, IDA PMID:9006939 | enables, IEA
- Glrx2 (glutaredoxin 2): enables, IBA; IEA; ISO
- Coa7 (cytochrome c oxidase assembly factor 7): enables, IBA; IEA; ISO
- Txnl1 (thioredoxin-like 1): enables, IBA
- Pdia6 (protein disulfide isomerase family A, member 6): enables, IBA; ISO
- LOC120094797 (mitochondrial intermembrane space import and assembly protein 40-like): enables, IEA; IBA

Genes annotated directly: enables, IEA; ISO (4):
Pdia5 Pdia2 P4hb Tmx1

Genes annotated directly: enables, ISO (7):
Ccs, Coa6, Pdia3, Pdia4, Tmx3, Txndc12, Txndc5

Shown not to apply (1):
- Txndc8 (thioredoxin domain containing 8): enables, ISO

Further genes annotated to more specific terms (10):
- Clic3 (CLIC family member 3)
- Nxn (nucleoredoxin)
- Pgk1 (phosphoglycerate kinase 1)
- Qsox1 (quiescin sulfhydryl oxidase 1)
- Qsox2 (quiescin sulfhydryl oxidase 2)
- Selenot (selenoprotein T)
- Txndc17 (thioredoxin domain containing 17)
- Txnrd1 (thioredoxin reductase 1)
- Txnrd2 (thioredoxin reductase 2)
- Txnrd3 (thioredoxin reductase 3)
